# rectal prolapse

Organism: Mus musculus (genes given as human orthologs)
Source: Harmonizome dataset MPO Gene-Phenotype Associations
Set type: phenotype
Association: gene-phenotype associations from phenotyping studies of knockout mice
Measurement: association by various assays depending on phenotype

Genes (26):
- JAK3 (Janus kinase 3)
- ABL1 (ABL proto-oncogene 1, non-receptor tyrosine kinase)
- TP63 (tumor protein p63)
- AHR (aryl hydrocarbon receptor)
- LOXL1 (lysyl oxidase like 1)
- APC (APC regulator of Wnt signaling pathway)
- GNAI2 (G protein subunit alpha i2)
- KRT8 (keratin 8)
- MARK2 (microtubule affinity regulating kinase 2)
- IL6ST (interleukin 6 cytokine family signal transducer)
- IL10 (interleukin 10)
- AGR2 (anterior gradient 2, protein disulphide isomerase family member)
- ERRFI1 (ERBB receptor feedback inhibitor 1)
- MUC2 (mucin 2, oligomeric mucus/gel-forming)
- IL2 (interleukin 2)
- FREM1 (FRAS1 related extracellular matrix 1)
- SMAD3 (SMAD family member 3)
- NFIL3 (nuclear factor, interleukin 3 regulated)
- SLC26A3 (solute carrier family 26 member 3)
- RAD23B (RAD23 nucleotide excision repair protein B)
- LTBP4 (latent transforming growth factor beta binding protein 4)
- EFEMP1 (EGF-like fibulin extracellular matrix protein 1)
- HOXD13 (homeobox D13)
- MGAT2 (alpha-1,6-mannosyl-glycoprotein 2-beta-N-acetylglucosaminyltransferase)
- PLAU (plasminogen activator, urokinase)
- PLG (plasminogen)

Link: http://www.informatics.jax.org/searches/Phat.cgi?id=MP:0000493
